Organism: Homo sapiens
Source: DIANA-TarBase v9

Targets supported by Luciferase Reporter Assay (2):
- VEGFA (vascular endothelial growth factor A)
- TGFBR2 (transforming growth factor beta receptor 2)

Targets supported by Luciferase Reporter Assay, Western Blot, qPCR (1):
- ZAP70 (zeta chain of T cell receptor associated protein kinase 70)

Targets supported by PAR-CLIP (20):
CBX6, CCND1, CCT4, CRKL, CTC1, DCP2, DEPDC1B, DLX1, EIF4G1, GPATCH1, HEXIM1, HOXD8, NID2, PDE6C, PGAM5, RGS9BP, RPL3, SETD5, SOX4, TXLNA

microRNA: hsa-miR-34b-3p
